SERPINE2 (Homo sapiens): relations recorded in curated interaction databases

SERPINE2 interacts with AGL (BioGRID) [PMID 22863883]; APEH (BioGRID) [PMID 22863883]; APOD (IntAct/BioGRID) [PMID 28514442]; BCAT1 (BioGRID) [PMID 22863883]; C1QTNF7 (BioGRID) [PMID 33961781]; C1QTNF9B (BioGRID) [PMID 33961781]; C1orf54 (BioGRID) [PMID 33961781]; CCL3 (BioGRID) [PMID 33961781]; CDH23 (BioGRID) [PMID 33961781]; COL4A1 (HPRD) [PMID 8006028]; COL4A2 (HPRD) [PMID 8006028]; COL4A3 (HPRD) [PMID 8006028]; COL4A4 (HPRD) [PMID 8006028]; COL4A5 (HPRD) [PMID 8006028]; COL4A6 (HPRD) [PMID 8006028]; DUS3L (BioGRID) [PMID 22863883]; ELAVL1 (BioGRID) [PMID 19322201]; ETS2 (IntAct) [PMID 35914814]; F2 (HPRD) [PMID 12106474]; FAM9B (IntAct/BioGRID) [PMID 25416956]; FBXO2 (BioGRID) [PMID 33961781]; FBXO6 (BioGRID) [PMID 32409323]; FURIN (BioGRID) [PMID 33961781]; HBD (BioGRID) [PMID 33961781]; HNRNPUL1 (BioGRID) [PMID 22863883].
SERPINE2 interacts with KCNE1 (BioGRID) [PMID 33961781]; KCNMB3 (BioGRID) [PMID 33961781]; KLK13 (IntAct/BioGRID) [PMID 26186194, 28514442, 33961781]; KLK2 (IntAct/BioGRID) [PMID 26186194, 28514442, 33961781]; LCN6 (BioGRID) [PMID 33961781]; MAPT (IntAct) [PMID 35063084]; NAT8B (BioGRID) [PMID 33961781]; NCBP1 (BioGRID) [PMID 22863883]; PDGFRA (BioGRID) [PMID 33961781]; PLAT (IntAct/BioGRID) [PMID 28514442]; PLAU (IntAct/BioGRID) [PMID 9184208, 26186194, 28514442, 33961781]; PMEL (IntAct/BioGRID) [PMID 28514442, 33961781]; RTN1 (IntAct/BioGRID) [PMID 28514442, 33961781]; SCGB2A2 (IntAct/BioGRID) [PMID 28514442, 33961781]; SLC22A4 (BioGRID) [PMID 33961781]; SP100 (BioGRID) [PMID 22863883]; SQSTM1 (BioGRID) [PMID 30581152]; ST14 (BioGRID) [PMID 33961781]; SVOPL (BioGRID) [PMID 33961781]; TGOLN2 (BioGRID) [PMID 35696571]; TNIP2 (BioGRID) [PMID 27609421]; TRIM67 (BioGRID) [PMID 36215168]; TSPAN16 (BioGRID) [PMID 33961781]; XPO5 (BioGRID) [PMID 22863883].